Prader-Willi syndrome
Homo sapiens, Enrichr library Rare Diseases AutoRIF Gene Lists

Set type: genes associated with a disease
Resource: https://amp.pharm.mssm.edu/geneshot/

Genes (103):
- AFP (alpha fetoprotein)
- AGRP (agouti related neuropeptide)
- AMH (anti-Mullerian hormone)
- APC (APC regulator of Wnt signaling pathway)
- ARC (activity regulated cytoskeleton associated protein)
- ATP10A (ATPase phospholipid transporting 10A (putative))
- ATR (ATR checkpoint kinase)
- AVP (arginine vasopressin)
- BAD (BCL2 associated agonist of cell death)
- BDNF (brain derived neurotrophic factor)
- CAST (calpastatin)
- CCK (cholecystokinin)
- CDKL5 (cyclin dependent kinase like 5)
- CEL (carboxyl ester lipase)
- CHAT (choline O-acetyltransferase)
- CHRNA7 (cholinergic receptor nicotinic alpha 7 subunit)
- CIC (capicua transcriptional repressor)
- CIT (citron rho-interacting serine/threonine kinase)
- CPM (carboxypeptidase M)
- CRH (corticotropin releasing hormone)
- CRP (C-reactive protein)
- CYFIP1 (cytoplasmic FMR1 interacting protein 1)
- DIO3 (iodothyronine deiodinase 3)
- DLK1 (delta like non-canonical Notch ligand 1)
- DMD (dystrophin)
- E2F1 (E2F transcription factor 1)
- FMR1 (fragile X messenger ribonucleoprotein 1)
- FOS (Fos proto-oncogene, AP-1 transcription factor subunit)
- GABRA5 (gamma-aminobutyric acid type A receptor subunit alpha5)
- GABRB3 (gamma-aminobutyric acid type A receptor subunit beta3)
- GABRG3 (gamma-aminobutyric acid type A receptor subunit gamma3)
- GHR (growth hormone receptor)
- GHRH (growth hormone releasing hormone)
- GHRL (ghrelin and obestatin prepropeptide)
- GNAS (GNAS complex locus)
- HBA1 (hemoglobin subunit alpha 1)
- HCRT (hypocretin neuropeptide precursor)
- HERC2 (HECT and RLD domain containing E3 ubiquitin protein ligase 2)
- HLA-DQB1 (major histocompatibility complex, class II, DQ beta 1)
- HP (haptoglobin)
- HTR2C (5-hydroxytryptamine receptor 2C)
- IDS (iduronate 2-sulfatase)
- IGF1 (insulin like growth factor 1)
- IGF1R (insulin like growth factor 1 receptor)
- IGF2 (insulin like growth factor 2)
- IGF2R (insulin like growth factor 2 receptor)
- IGFBP3 (insulin like growth factor binding protein 3)
- IGHD (immunoglobulin heavy constant delta)
- KIT (KIT proto-oncogene, receptor tyrosine kinase)
- KY (kyphoscoliosis peptidase)
- LOX (lysyl oxidase)
- MAGED1 (MAGE family member D1)
- MAGEL2 (MAGE family member L2)
- MAL (mal, T cell differentiation protein (MAL blood group))
- MBD5 (methyl-CpG binding domain protein 5)
- MBP (myelin basic protein)
- MC4R (melanocortin 4 receptor)
- MECP2 (methyl-CpG binding protein 2)
- MKRN3 (makorin ring finger protein 3)
- MPG (N-methylpurine DNA glycosylase)
- MRS2 (magnesium transporter MRS2)
- MTOR (mechanistic target of rapamycin kinase)
- NDN (necdin, MAGE family member)
- NES (nestin)
- NF1 (neurofibromin 1)
- NIPA1 (NIPA magnesium transporter 1)
- NIPA2 (NIPA magnesium transporter 2)
- NPAP1 (nuclear pore associated protein 1)
- NPY (neuropeptide Y)
- OCA2 (OCA2 melanosomal transmembrane protein)
- OXT (oxytocin/neurophysin I prepropeptide)
- PALM (paralemmin)
- PCSK1 (proprotein convertase subtilisin/kexin type 1)
- PEG3 (paternally expressed 3)
- PML (PML nuclear body scaffold)
- POLE (DNA polymerase epsilon, catalytic subunit)
- POMC (proopiomelanocortin)
- PRKN (parkin RBR E3 ubiquitin protein ligase)
- PTER (phosphotriesterase related)
- PYY (peptide YY)
- REN (renin)
- RHO (rhodopsin)
- SCG5 (secretogranin V)
- SCT (secretin)
- SELL (selectin L)
- SHANK3 (SH3 and multiple ankyrin repeat domains 3)
- SHBG (sex hormone binding globulin)
- SHOX (SHOX homeobox)
- SIM1 (SIM bHLH transcription factor 1)
- SLC41A1 (solute carrier family 41 member 1)
- SMS (spermine synthase)
- SNRPB (small nuclear ribonucleoprotein polypeptides B and B1)
- SNRPF (small nuclear ribonucleoprotein polypeptide F)
- SNRPN (small nuclear ribonucleoprotein polypeptide N)
- SNURF (SNRPN upstream open reading frame)
- STS (steroid sulfatase)
- TG (thyroglobulin)
- TLE5 (TLE family member 5, transcriptional modulator)
- TNF (tumor necrosis factor)
- TPO (thyroid peroxidase)
- TRH (thyrotropin releasing hormone)
- TUBGCP5 (tubulin gamma complex component 5)
- UBE3A (ubiquitin protein ligase E3A)
